Organism: Rattus norvegicus
Source: Alliance of Genome Resources disease annotations
Evidence codes: IEA electronic annotation

Associated genes (1):
- Tent5a (terminal nucleotidyltransferase 5A): implicated via orthology, IEA based on TENT5A (Hsa)

Disease: osteogenesis imperfecta type 18
An osteogenesis imperfecta characterized by congenital bowing of the long bones, wormian bones, blue sclerae, vertebral collapse, and multiple fractures in the first years of life that has material basis in homozygous or compound heterozygous mutation in TENT5A on chromosome 6q14.1.
Identifier: DOID:0111848
Synonyms: OI18; osteogenesis imperfecta type XVIII
Parent terms: is a autosomal recessive disease; is a osteogenesis imperfecta
